Organism: Arabidopsis thaliana
Source: Gene Ontology annotations
Aspect: molecular function
Evidence codes: IEA electronic annotation

Genes annotated directly (2):
- SEX1 (Pyruvate phosphate dikinase, PEP/pyruvate binding domain-containing protein): enables, IEA
- PWD: enables, IEA

Further genes annotated to more specific terms (1):
PPDK

GO term: phosphotransferase activity, paired acceptors
Catalysis of the transfer of two phosphate groups from a donor, such as ATP, to two different acceptors.
Identifier: GO:0016781
Parent terms: is a transferase activity, transferring phosphorus-containing groups
Child terms with annotated genes: pyruvate, phosphate dikinase activity (1); alpha-glucan, water dikinase activity (2); phosphoglucan, water dikinase activity (1)
